Organism: Rattus norvegicus
Source: SMPDB, Enrichment Map gene sets
Note: members projected from human orthologs

Genes (11):
Agl Amy2 Gck Gpi Gusb Hk2 Pgm2l1 Pygl Ugdh Ugp2 Ugt2b1

Pathway: Mucopolysaccharidosis VII. Sly Syndrome
Identifier: SMP0120839
